Organism: Homo sapiens
Source: Harmonizome dataset GDSC Cell Line Gene Expression Profiles
Set type: cell line
Association: gene-cell line associations by differential expression of gene across cell lines
Measurement: gene expression by microarray

High expression (335):
SPOCK3, CRHR1, PPP4R4, MT3, MT1F, GSTCD, MT1G, PCID2, KPNA5, CHRM4, MC4R, GNG4, MGC2889, PPM1E, MT1M, FANCF, MT1H, ATP6V1G2, MARK1, SLC17A6, MT1X, RPS6KA6, PCDH11X, AMT, OPRK1,
TMEM50B, DACT1, CENPU, MRPS27, CBLN1, CD200, MT1E, BHMT, POLR3G, GCAT, NEUROD4, RPRM, GRID2, NEUROG2, H3-3B, NUP85, ABCA5, PNN, SRSF3, CPA2, TCEAL9, PLAAT1, FRYL, PLK4, LARP7,
OXCT1, PDZRN4, HARS2, ZNF124, FMR1, BRINP3, ENAH, CNGA3, TFDP1, SYNGR4, LDB3, THAP9, BCCIP, HIRIP3, RBM26, CHODL, C1QA, ISCA1, GRIK2, PAPSS1, SLITRK3, ROGDI, SMAD9, FGF12, ZNF221,
BRIP1, ZNF207, RAP2A, SUMO4, PDE1A, RUVBL1, SCARB2, ZNHIT3, MAB21L1, GRM5, CYSLTR2, SRR, DDX25, GPC5, NSF, SLC30A1, ZCCHC14, SSTR2, GPR6, GJC1, RYR2, MAGEF1, ATRX, TLX1, SLC9A5,
PRDM13, GRIP1, CDH10, YY2, H2AZ1, PTGIR, ABCC4, RAB40B, RBBP7, NDUFA6, ZNF141, SSTR1, NBEA, ATP5PD, MAD2L1, BEX3, GPC6, VBP1, ALX3, EXOSC9, CCDC82, GRM8, UGGT2, KLHL23, INTS12,
MT2A, TOM1L1, SMYD3, PCDH11Y, CBR4, PCSK1, ZNF287, POLA1, FOXN1, NEUROD2, AFP, TNNI1, NEUROD1, FRMPD1, DIRAS3, ANAPC10, GPR4, SMARCE1, DHX40, OPHN1, TAC3, TMEM97, NEFL, HSBP1, KCNJ3,
ENOX2, SEMA6D, GPR12, COCH, CBFB, CEP192, RBPJL, FAM135A, BRCC3, USP13, TADA2A, DOP1A, CACNA2D2, BLMH, SIX6, GABRB3, KLHL11, H3-3A, DGCR5, BTRC, ST6GALNAC5, HNRNPDL, NPL, STXBP5L, DHRS12,
PTCH2, CENPE, MAP3K2, SUSD4, GNRHR, MT4, RHOT1, PEX5L, CHRNA1, CALCRL, NME1, ATP2A1, CD5, TSNAX, LIG4, SOCS2, EYA1, ZNF706, DCTN4, NHLH1, KNTC1, PPFIA2, FOXG1, CCDC88A, ADGRL3,
SCAPER, EPB41L3, TLX2, SLC30A9, MED7, PHEX, SPAG5, ZNF528, ZIC3, EXOC1, AHCTF1, GDAP1, GPHN, NEUROD6, MYCL, RAP1GDS1, DIS3, TGDS, GPRASP1, ZNF157, GAS2, TMEM255A, ZFPM2, ZC3H7A, NHLH2,
KCTD3, HTR3A, SEC14L5, TEX14, CPE, SOS2, KLHDC8A, EPHA5, SP4, MYO6, THOC2, PSMC3IP, CDH22, UBQLN3, CYB5R4, RAD51C, GINS3, PARP1, EXOC5, NPPA, CLDN9, FH, KIAA1217, RFC1, XRCC5,
PXMP2, CAPN9, NRXN1, ZNF711, HMGB2, TGFBR1, TBC1D9, ZNF675, LSAMP, CSNK1G3, ERI2, CYP2C8, BRWD1, AMZ2, MNAT1, PAQR3, KCNJ6, MCF2L, KLHL1, KEL, RAB26, COXFA4L2, DCUN1D2, H2AC18, ME2,
ZNF268, KLHL12, ENSA, POMC, WDFY3, ARL17A, MAS1, SRP9, UGT8, KCNH7, PCCA, GPD1L, GNAT3, MPPED2, GALK2, RABEPK, TONSL, CA11, SEPTIN11, TOP2A, ONECUT1, MANEA, MIA3, WDR5B, ELAVL4,
HPCA, ZNF334, GP5, TENT4A, HSPA2, TTC19, NAT8B, PRELP, COPS4, PRL, PHOX2B, FZD3, AURKC, ZNF197, VN1R1, SENP7, HCN4, UCHL3, IPO5, ZBTB1, TEF, GNAO1, TBX4, GABRB2, SV2B,
AMELX, VEZF1, PNMA2, CRYGD, GDF9, NMU, HSF2, COG2, LSM6, CBX1

Low expression (211):
PLIN3, PMM2, ETFB, ESRRA, FADS3, CTSA, SEC24D, PLEKHB2, UAP1L1, TMEM63A, RNF31, GRINA, TYK2, RIGI, DHDDS, TNFRSF1A, TNIP2, RNF114, ULK4, TRIP10, NCOA3, ARHGEF18, EML3, UBA7, STX8,
RELB, HDLBP, ARHGAP1, PLOD3, CDS2, GOLGA2, GNL3L, EPS8L1, BST1, PIGT, NOTCH2NLA, CSK, RGS19, IFITM2, NAGK, EGR2, C5AR1, GYS1, SHC1, TPST2, NFKB2, ATXN1, TMEM45A, MKNK2, CIZ1,
SF3A1, IRF9, STK11, EFNA4, GTPBP3, CALML5, TJP2, BAG6, IL1RAP, DDX27, MOSPD3, ERGIC3, HOMER3, CAMKK2, RHBDF2, CLIC1, KIF1C, SREBF1, APOD, CD52, ADAP1, MGAT1, ABCD1, CTNS, DRAP1,
TRIM5, IL1R1, TPP1, CARM1, ZNF335, MIP, ATP6V0E1, PEA15, CRYGC, ARF3, DEDD, TMBIM1, MAN2B2, RAB1B, RNH1, CLMN, SLC4A2, ST8SIA1, GM2A, COL14A1, AHNAK, NAB2, ARHGAP45, RGS12, DOCK6,
PCSK7, CD101, ESYT1, TNS2, EHBP1L1, CD55, TMEM147, PVT1, PAF1, SCRIB, TMBIM4, POLR1G, LCAT, FAM120A, MAGEA11, SSR1, NPAS2, SEC16A, MED22, PSAP, DDX56, NINJ1, SIPA1, DNPEP, PNPLA2,
NPC2, BCAM, TMBIM6, BCL3, ARSD, VPS16, ICAM3, CTSZ, PABPC4, GYG1, IGF2R, AVEN, BLVRB, CYP2D6, RAP2B, TRAF3, APBA3, MAN2B1, RAB32, COPA, SAP130, HMHB1, KCMF1, ANXA4, CROT,
LPP, DEAF1, ASB6, COQ8B, NUDCD3, MOGS, CANX, QRSL1, IKBKG, DPF2, SLC7A6, PELO, AMH, SULT2B1, RSU1, GPR107, ISG15, PDLIM5, HLA-E, HIPK2, ZNF408, ZPR1, CBLIF, PLXNA3, CXCL2,
LMF2, TAX1BP1, DXO, MICALL2, QARS, AKAP4, USP7, GTF2F1, TIMM50, ZNF214, CYP26A1, PIEZO1, DYSF, TDRD1, ETV4, HADHB, TMED9, SETD1B, ABHD2, CLIP1, ITSN2, GPR137, FHIP2B, YIPF3, CNPY2,
NABP1, IPO4, ERMAP, RRBP1, CAMTA2, INPP5A, ZFP36L2, MCRS1, DOCK5, TKT, STK25

Set: LB647-SCLC
